Organism: Homo sapiens
Source: miEAA, KEGG mature (part 2 of 2)

microRNAs, continued:
hsa-miR-4723-5p, hsa-miR-4724-5p, hsa-miR-4725-3p, hsa-miR-4725-5p, hsa-miR-4726-3p, hsa-miR-4728-5p, hsa-miR-4729, hsa-miR-4731-3p, hsa-miR-4731-5p, hsa-miR-4732-3p, hsa-miR-4732-5p, hsa-miR-4733-3p, hsa-miR-4735-3p, hsa-miR-4736, hsa-miR-4738-3p, hsa-miR-4739, hsa-miR-4742-5p, hsa-miR-4743-3p, hsa-miR-4744, hsa-miR-4745-5p, hsa-miR-4746-3p, hsa-miR-4747-3p, hsa-miR-4747-5p, hsa-miR-4748, hsa-miR-4749-3p,
hsa-miR-4750-3p, hsa-miR-4753-3p, hsa-miR-4753-5p, hsa-miR-4755-3p, hsa-miR-4755-5p, hsa-miR-4756-3p, hsa-miR-4756-5p, hsa-miR-4757-5p, hsa-miR-4758-3p, hsa-miR-4758-5p, hsa-miR-4761-3p, hsa-miR-4761-5p, hsa-miR-4762-5p, hsa-miR-4763-3p, hsa-miR-4764-5p, hsa-miR-4766-3p, hsa-miR-4766-5p, hsa-miR-4767, hsa-miR-4768-3p, hsa-miR-4769-3p, hsa-miR-4769-5p, hsa-miR-4770, hsa-miR-4772-3p, hsa-miR-4772-5p, hsa-miR-4773,
hsa-miR-4774-3p, hsa-miR-4775, hsa-miR-4776-3p, hsa-miR-4776-5p, hsa-miR-4777-3p, hsa-miR-4777-5p, hsa-miR-4778-3p, hsa-miR-4779, hsa-miR-4781-3p, hsa-miR-4782-3p, hsa-miR-4782-5p, hsa-miR-4784, hsa-miR-4786-5p, hsa-miR-4789-3p, hsa-miR-4789-5p, hsa-miR-4790-3p, hsa-miR-4791, hsa-miR-4793-3p, hsa-miR-4793-5p, hsa-miR-4794, hsa-miR-4795-3p, hsa-miR-4795-5p, hsa-miR-4796-3p, hsa-miR-4797-5p, hsa-miR-4801,
hsa-miR-4802-5p, hsa-miR-4803, hsa-miR-4804-3p, hsa-miR-4804-5p, hsa-miR-483-3p, hsa-miR-484, hsa-miR-485-5p, hsa-miR-486-3p, hsa-miR-486-5p, hsa-miR-487b-3p, hsa-miR-488-3p, hsa-miR-488-5p, hsa-miR-490-3p, hsa-miR-491-3p, hsa-miR-491-5p, hsa-miR-492, hsa-miR-493-5p, hsa-miR-494-3p, hsa-miR-494-5p, hsa-miR-495-3p, hsa-miR-496, hsa-miR-497-5p, hsa-miR-498-5p, hsa-miR-4999-3p, hsa-miR-4999-5p,
hsa-miR-499a-3p, hsa-miR-499a-5p, hsa-miR-499b-3p, hsa-miR-499b-5p, hsa-miR-5000-3p, hsa-miR-5000-5p, hsa-miR-5001-5p, hsa-miR-5002-5p, hsa-miR-5003-5p, hsa-miR-5006-3p, hsa-miR-5006-5p, hsa-miR-5007-3p, hsa-miR-5008-5p, hsa-miR-5009-3p, hsa-miR-500a-3p, hsa-miR-500b-3p, hsa-miR-500b-5p, hsa-miR-501-3p, hsa-miR-501-5p, hsa-miR-5010-3p, hsa-miR-5010-5p, hsa-miR-5011-3p, hsa-miR-5011-5p, hsa-miR-502-3p, hsa-miR-502-5p,
hsa-miR-503-5p, hsa-miR-504-3p, hsa-miR-504-5p, hsa-miR-5047, hsa-miR-505-3p, hsa-miR-505-5p, hsa-miR-506-3p, hsa-miR-506-5p, hsa-miR-507, hsa-miR-508-3p, hsa-miR-508-5p, hsa-miR-5087, hsa-miR-5088-3p, hsa-miR-5088-5p, hsa-miR-5089-5p, hsa-miR-509-3-5p, hsa-miR-509-5p, hsa-miR-5091, hsa-miR-5093, hsa-miR-510-3p, hsa-miR-510-5p, hsa-miR-5100, hsa-miR-511-3p, hsa-miR-511-5p, hsa-miR-512-3p,
hsa-miR-512-5p, hsa-miR-513a-3p, hsa-miR-513a-5p, hsa-miR-513b-3p, hsa-miR-513c-3p, hsa-miR-513c-5p, hsa-miR-514a-3p, hsa-miR-514a-5p, hsa-miR-514b-3p, hsa-miR-514b-5p, hsa-miR-515-3p, hsa-miR-516b-5p, hsa-miR-517-5p, hsa-miR-5186, hsa-miR-518a-5p, hsa-miR-518c-3p, hsa-miR-518c-5p, hsa-miR-518d-5p, hsa-miR-518e-5p, hsa-miR-518f-5p, hsa-miR-5190, hsa-miR-5191, hsa-miR-5192, hsa-miR-5193, hsa-miR-5195-3p,
hsa-miR-5196-3p, hsa-miR-5196-5p, hsa-miR-5197-3p, hsa-miR-5197-5p, hsa-miR-519a-3p, hsa-miR-519a-5p, hsa-miR-519b-3p, hsa-miR-519b-5p, hsa-miR-519c-3p, hsa-miR-519c-5p, hsa-miR-519d-3p, hsa-miR-519d-5p, hsa-miR-519e-3p, hsa-miR-520a-3p, hsa-miR-520a-5p, hsa-miR-520b-3p, hsa-miR-520c-3p, hsa-miR-520c-5p, hsa-miR-520d-3p, hsa-miR-520d-5p, hsa-miR-520e-3p, hsa-miR-520g-3p, hsa-miR-520h, hsa-miR-522-3p, hsa-miR-522-5p,
hsa-miR-523-5p, hsa-miR-524-5p, hsa-miR-525-5p, hsa-miR-526a-5p, hsa-miR-526b-3p, hsa-miR-526b-5p, hsa-miR-527, hsa-miR-532-3p, hsa-miR-539-5p, hsa-miR-541-3p, hsa-miR-541-5p, hsa-miR-542-3p, hsa-miR-543, hsa-miR-544b, hsa-miR-545-3p, hsa-miR-545-5p, hsa-miR-548a-5p, hsa-miR-548aa, hsa-miR-548ab, hsa-miR-548ac, hsa-miR-548ad-5p, hsa-miR-548ae-5p, hsa-miR-548ag, hsa-miR-548ah-5p, hsa-miR-548ai,
hsa-miR-548aj-5p, hsa-miR-548ak, hsa-miR-548am-5p, hsa-miR-548an, hsa-miR-548ap-3p, hsa-miR-548ap-5p, hsa-miR-548aq-5p, hsa-miR-548ar-5p, hsa-miR-548as-3p, hsa-miR-548as-5p, hsa-miR-548at-3p, hsa-miR-548at-5p, hsa-miR-548au-3p, hsa-miR-548au-5p, hsa-miR-548av-3p, hsa-miR-548av-5p, hsa-miR-548aw, hsa-miR-548ay-3p, hsa-miR-548ay-5p, hsa-miR-548az-5p, hsa-miR-548b-3p, hsa-miR-548b-5p, hsa-miR-548ba, hsa-miR-548bb-3p, hsa-miR-548bb-5p,
hsa-miR-548c-3p, hsa-miR-548c-5p, hsa-miR-548d-3p, hsa-miR-548d-5p, hsa-miR-548e-3p, hsa-miR-548e-5p, hsa-miR-548f-5p, hsa-miR-548g-5p, hsa-miR-548h-3p, hsa-miR-548h-5p, hsa-miR-548i, hsa-miR-548j-5p, hsa-miR-548k, hsa-miR-548m, hsa-miR-548n, hsa-miR-548o-3p, hsa-miR-548o-5p, hsa-miR-548p, hsa-miR-548q, hsa-miR-548s, hsa-miR-548t-3p, hsa-miR-548t-5p, hsa-miR-548v, hsa-miR-548w, hsa-miR-548x-5p,
hsa-miR-548y, hsa-miR-548z, hsa-miR-550a-3p, hsa-miR-550b-2-5p, hsa-miR-551b-5p, hsa-miR-552-5p, hsa-miR-556-3p, hsa-miR-556-5p, hsa-miR-557, hsa-miR-5571-5p, hsa-miR-5572, hsa-miR-558, hsa-miR-5580-3p, hsa-miR-5581-5p, hsa-miR-5582-5p, hsa-miR-5583-3p, hsa-miR-5583-5p, hsa-miR-5584-3p, hsa-miR-5584-5p, hsa-miR-5585-5p, hsa-miR-5586-3p, hsa-miR-5587-3p, hsa-miR-5587-5p, hsa-miR-5588-3p, hsa-miR-5589-3p,
hsa-miR-5589-5p, hsa-miR-559, hsa-miR-5590-3p, hsa-miR-5591-3p, hsa-miR-5591-5p, hsa-miR-561-3p, hsa-miR-561-5p, hsa-miR-562, hsa-miR-563, hsa-miR-564, hsa-miR-567, hsa-miR-568, hsa-miR-5680, hsa-miR-5681a, hsa-miR-5681b, hsa-miR-5682, hsa-miR-5683, hsa-miR-5684, hsa-miR-5685, hsa-miR-5688, hsa-miR-569, hsa-miR-5690, hsa-miR-5691, hsa-miR-5692a, hsa-miR-5692b,
hsa-miR-5692c, hsa-miR-5693, hsa-miR-5694, hsa-miR-5695, hsa-miR-5696, hsa-miR-5697, hsa-miR-5698, hsa-miR-5699-3p, hsa-miR-5699-5p, hsa-miR-570-3p, hsa-miR-570-5p, hsa-miR-5700, hsa-miR-5701, hsa-miR-5702, hsa-miR-5703, hsa-miR-5706, hsa-miR-571, hsa-miR-572, hsa-miR-5739, hsa-miR-574-5p, hsa-miR-575, hsa-miR-576-3p, hsa-miR-576-5p, hsa-miR-577, hsa-miR-578,
hsa-miR-5787, hsa-miR-579-3p, hsa-miR-580-3p, hsa-miR-581, hsa-miR-582-5p, hsa-miR-583, hsa-miR-584-5p, hsa-miR-587, hsa-miR-588, hsa-miR-589-3p, hsa-miR-589-5p, hsa-miR-590-3p, hsa-miR-591, hsa-miR-592, hsa-miR-593-3p, hsa-miR-593-5p, hsa-miR-595, hsa-miR-596, hsa-miR-599, hsa-miR-600, hsa-miR-603, hsa-miR-605-5p, hsa-miR-606, hsa-miR-6069, hsa-miR-607,
hsa-miR-6074, hsa-miR-6076, hsa-miR-6077, hsa-miR-6078, hsa-miR-608, hsa-miR-6081, hsa-miR-6083, hsa-miR-6086, hsa-miR-6088, hsa-miR-6089, hsa-miR-6090, hsa-miR-610, hsa-miR-612, hsa-miR-6124, hsa-miR-6126, hsa-miR-6127, hsa-miR-6128, hsa-miR-6129, hsa-miR-613, hsa-miR-6130, hsa-miR-6131, hsa-miR-6132, hsa-miR-6133, hsa-miR-6134, hsa-miR-615-3p,
hsa-miR-615-5p, hsa-miR-616-3p, hsa-miR-616-5p, hsa-miR-6165, hsa-miR-619-3p, hsa-miR-619-5p, hsa-miR-620, hsa-miR-621, hsa-miR-622, hsa-miR-623, hsa-miR-624-3p, hsa-miR-624-5p, hsa-miR-625-5p, hsa-miR-626, hsa-miR-629-3p, hsa-miR-629-5p, hsa-miR-630, hsa-miR-637, hsa-miR-638, hsa-miR-639, hsa-miR-640, hsa-miR-641, hsa-miR-642a-3p, hsa-miR-642b-3p, hsa-miR-643,
hsa-miR-644a, hsa-miR-645, hsa-miR-646, hsa-miR-648, hsa-miR-649, hsa-miR-6499-3p, hsa-miR-6499-5p, hsa-miR-650, hsa-miR-6500-3p, hsa-miR-6500-5p, hsa-miR-6501-3p, hsa-miR-6501-5p, hsa-miR-6502-3p, hsa-miR-6503-5p, hsa-miR-6504-3p, hsa-miR-6504-5p, hsa-miR-6505-5p, hsa-miR-6506-5p, hsa-miR-6507-5p, hsa-miR-6508-3p, hsa-miR-6508-5p, hsa-miR-6509-3p, hsa-miR-651-3p, hsa-miR-651-5p, hsa-miR-6510-5p,
hsa-miR-6511a-5p, hsa-miR-6511b-5p, hsa-miR-6512-3p, hsa-miR-6512-5p, hsa-miR-6513-3p, hsa-miR-6513-5p, hsa-miR-6514-3p, hsa-miR-6515-3p, hsa-miR-6515-5p, hsa-miR-6516-3p, hsa-miR-6516-5p, hsa-miR-652-5p, hsa-miR-653-3p, hsa-miR-654-3p, hsa-miR-654-5p, hsa-miR-655-3p, hsa-miR-655-5p, hsa-miR-656-3p, hsa-miR-657, hsa-miR-658, hsa-miR-660-3p, hsa-miR-660-5p, hsa-miR-661, hsa-miR-663a, hsa-miR-663b,
hsa-miR-664a-3p, hsa-miR-664a-5p, hsa-miR-664b-3p, hsa-miR-664b-5p, hsa-miR-665, hsa-miR-668-3p, hsa-miR-670-3p, hsa-miR-6715b-5p, hsa-miR-6716-3p, hsa-miR-6720-5p, hsa-miR-6721-5p, hsa-miR-6722-3p, hsa-miR-6726-5p, hsa-miR-6727-3p, hsa-miR-6729-5p, hsa-miR-6730-3p, hsa-miR-6730-5p, hsa-miR-6731-5p, hsa-miR-6732-5p, hsa-miR-6733-3p, hsa-miR-6733-5p, hsa-miR-6735-3p, hsa-miR-6735-5p, hsa-miR-6736-3p, hsa-miR-6736-5p,
hsa-miR-6737-5p, hsa-miR-6739-3p, hsa-miR-6739-5p, hsa-miR-6740-5p, hsa-miR-6741-3p, hsa-miR-6742-3p, hsa-miR-6743-5p, hsa-miR-6744-3p, hsa-miR-6744-5p, hsa-miR-6745, hsa-miR-6746-5p, hsa-miR-6747-3p, hsa-miR-6747-5p, hsa-miR-6748-3p, hsa-miR-6749-3p, hsa-miR-6749-5p, hsa-miR-675-3p, hsa-miR-675-5p, hsa-miR-6750-3p, hsa-miR-6751-3p, hsa-miR-6751-5p, hsa-miR-6752-3p, hsa-miR-6752-5p, hsa-miR-6753-3p, hsa-miR-6753-5p,
hsa-miR-6754-5p, hsa-miR-6755-5p, hsa-miR-6756-5p, hsa-miR-6757-3p, hsa-miR-6758-3p, hsa-miR-6758-5p, hsa-miR-6759-3p, hsa-miR-6759-5p, hsa-miR-676-3p, hsa-miR-676-5p, hsa-miR-6760-5p, hsa-miR-6761-5p, hsa-miR-6762-5p, hsa-miR-6763-5p, hsa-miR-6764-3p, hsa-miR-6764-5p, hsa-miR-6765-3p, hsa-miR-6765-5p, hsa-miR-6766-3p, hsa-miR-6766-5p, hsa-miR-6768-5p, hsa-miR-6769a-3p, hsa-miR-6769a-5p, hsa-miR-6769b-3p, hsa-miR-6769b-5p,
hsa-miR-6770-3p, hsa-miR-6770-5p, hsa-miR-6771-3p, hsa-miR-6771-5p, hsa-miR-6772-3p, hsa-miR-6774-5p, hsa-miR-6776-5p, hsa-miR-6777-5p, hsa-miR-6778-3p, hsa-miR-6778-5p, hsa-miR-6779-3p, hsa-miR-6779-5p, hsa-miR-6780a-5p, hsa-miR-6780b-5p, hsa-miR-6781-3p, hsa-miR-6782-3p, hsa-miR-6783-5p, hsa-miR-6784-3p, hsa-miR-6785-5p, hsa-miR-6787-5p, hsa-miR-6788-5p, hsa-miR-6790-3p, hsa-miR-6790-5p, hsa-miR-6791-5p, hsa-miR-6792-3p,
hsa-miR-6792-5p, hsa-miR-6793-3p, hsa-miR-6794-5p, hsa-miR-6795-3p, hsa-miR-6795-5p, hsa-miR-6796-5p, hsa-miR-6797-3p, hsa-miR-6797-5p, hsa-miR-6798-5p, hsa-miR-6799-5p, hsa-miR-6800-3p, hsa-miR-6800-5p, hsa-miR-6801-5p, hsa-miR-6802-5p, hsa-miR-6803-3p, hsa-miR-6803-5p, hsa-miR-6804-3p, hsa-miR-6804-5p, hsa-miR-6805-3p, hsa-miR-6805-5p, hsa-miR-6806-5p, hsa-miR-6807-5p, hsa-miR-6808-3p, hsa-miR-6808-5p, hsa-miR-6809-3p,
hsa-miR-6809-5p, hsa-miR-6810-5p, hsa-miR-6811-3p, hsa-miR-6811-5p, hsa-miR-6812-5p, hsa-miR-6814-5p, hsa-miR-6815-3p, hsa-miR-6815-5p, hsa-miR-6816-5p, hsa-miR-6817-3p, hsa-miR-6817-5p, hsa-miR-6818-5p, hsa-miR-6819-3p, hsa-miR-6819-5p, hsa-miR-6820-3p, hsa-miR-6820-5p, hsa-miR-6821-3p, hsa-miR-6822-3p, hsa-miR-6823-3p, hsa-miR-6824-3p, hsa-miR-6825-5p, hsa-miR-6826-3p, hsa-miR-6826-5p, hsa-miR-6827-3p, hsa-miR-6827-5p,
hsa-miR-6828-3p, hsa-miR-6828-5p, hsa-miR-6830-5p, hsa-miR-6831-5p, hsa-miR-6832-3p, hsa-miR-6832-5p, hsa-miR-6835-3p, hsa-miR-6835-5p, hsa-miR-6836-5p, hsa-miR-6837-5p, hsa-miR-6838-3p, hsa-miR-6838-5p, hsa-miR-6840-3p, hsa-miR-6841-3p, hsa-miR-6841-5p, hsa-miR-6842-3p, hsa-miR-6842-5p, hsa-miR-6843-3p, hsa-miR-6845-3p, hsa-miR-6845-5p, hsa-miR-6846-5p, hsa-miR-6847-3p, hsa-miR-6847-5p, hsa-miR-6848-3p, hsa-miR-6848-5p,
hsa-miR-6849-3p, hsa-miR-6850-3p, hsa-miR-6851-5p, hsa-miR-6852-3p, hsa-miR-6854-5p, hsa-miR-6855-5p, hsa-miR-6856-3p, hsa-miR-6856-5p, hsa-miR-6857-5p, hsa-miR-6858-3p, hsa-miR-6858-5p, hsa-miR-6859-5p, hsa-miR-6862-3p, hsa-miR-6864-3p, hsa-miR-6864-5p, hsa-miR-6865-3p, hsa-miR-6865-5p, hsa-miR-6867-3p, hsa-miR-6867-5p, hsa-miR-6868-3p, hsa-miR-6868-5p, hsa-miR-6869-5p, hsa-miR-6870-5p, hsa-miR-6871-3p, hsa-miR-6872-3p,
hsa-miR-6873-3p, hsa-miR-6873-5p, hsa-miR-6874-3p, hsa-miR-6874-5p, hsa-miR-6875-3p, hsa-miR-6875-5p, hsa-miR-6876-5p, hsa-miR-6877-3p, hsa-miR-6878-3p, hsa-miR-6878-5p, hsa-miR-6879-3p, hsa-miR-6879-5p, hsa-miR-6880-5p, hsa-miR-6881-3p, hsa-miR-6882-3p, hsa-miR-6882-5p, hsa-miR-6883-5p, hsa-miR-6884-3p, hsa-miR-6884-5p, hsa-miR-6885-3p, hsa-miR-6885-5p, hsa-miR-6886-3p, hsa-miR-6887-3p, hsa-miR-6887-5p, hsa-miR-6888-3p,
hsa-miR-6888-5p, hsa-miR-6889-5p, hsa-miR-6890-3p, hsa-miR-6890-5p, hsa-miR-6891-5p, hsa-miR-6893-3p, hsa-miR-6893-5p, hsa-miR-6894-5p, hsa-miR-7-1-3p, hsa-miR-7-2-3p, hsa-miR-7-5p, hsa-miR-708-5p, hsa-miR-7106-5p, hsa-miR-7107-3p, hsa-miR-7107-5p, hsa-miR-7109-5p, hsa-miR-711, hsa-miR-7110-3p, hsa-miR-7110-5p, hsa-miR-7111-5p, hsa-miR-7112-3p, hsa-miR-7112-5p, hsa-miR-7114-3p, hsa-miR-7150, hsa-miR-7151-3p,
hsa-miR-7152-3p, hsa-miR-7152-5p, hsa-miR-7153-3p, hsa-miR-7153-5p, hsa-miR-7154-3p, hsa-miR-7155-3p, hsa-miR-7156-5p, hsa-miR-7157-5p, hsa-miR-7158-5p, hsa-miR-7159-5p, hsa-miR-7160-5p, hsa-miR-7162-3p, hsa-miR-718, hsa-miR-744-3p, hsa-miR-744-5p, hsa-miR-7515, hsa-miR-758-3p, hsa-miR-758-5p, hsa-miR-759, hsa-miR-760, hsa-miR-761, hsa-miR-762, hsa-miR-764, hsa-miR-765, hsa-miR-766-3p,
hsa-miR-766-5p, hsa-miR-767-3p, hsa-miR-767-5p, hsa-miR-769-3p, hsa-miR-770-5p, hsa-miR-7703, hsa-miR-7704, hsa-miR-7705, hsa-miR-7706, hsa-miR-7843-3p, hsa-miR-7843-5p, hsa-miR-7845-5p, hsa-miR-7847-3p, hsa-miR-7849-3p, hsa-miR-7850-5p, hsa-miR-7852-3p, hsa-miR-7853-5p, hsa-miR-7854-3p, hsa-miR-7855-5p, hsa-miR-7856-5p, hsa-miR-7973, hsa-miR-7974, hsa-miR-7976, hsa-miR-7977, hsa-miR-8052,
hsa-miR-8054, hsa-miR-8055, hsa-miR-8057, hsa-miR-8063, hsa-miR-8064, hsa-miR-8066, hsa-miR-8067, hsa-miR-8068, hsa-miR-8069, hsa-miR-8070, hsa-miR-8071, hsa-miR-8076, hsa-miR-8078, hsa-miR-8080, hsa-miR-8082, hsa-miR-8083, hsa-miR-8084, hsa-miR-8085, hsa-miR-8087, hsa-miR-8485, hsa-miR-873-3p, hsa-miR-873-5p, hsa-miR-875-3p, hsa-miR-875-5p, hsa-miR-876-3p,
hsa-miR-877-3p, hsa-miR-877-5p, hsa-miR-885-3p, hsa-miR-885-5p, hsa-miR-887-3p, hsa-miR-887-5p, hsa-miR-888-3p, hsa-miR-888-5p, hsa-miR-889-5p, hsa-miR-890, hsa-miR-891a-3p, hsa-miR-891b, hsa-miR-892b, hsa-miR-892c-5p, hsa-miR-9-5p, hsa-miR-920, hsa-miR-921, hsa-miR-922, hsa-miR-92a-1-5p, hsa-miR-92a-2-5p, hsa-miR-92a-3p, hsa-miR-92b-3p, hsa-miR-93-3p, hsa-miR-93-5p, hsa-miR-933,
hsa-miR-934, hsa-miR-935, hsa-miR-937-5p, hsa-miR-938, hsa-miR-939-3p, hsa-miR-939-5p, hsa-miR-940, hsa-miR-942-5p, hsa-miR-944, hsa-miR-95-3p, hsa-miR-95-5p, hsa-miR-9500, hsa-miR-96-5p, hsa-miR-98-3p, hsa-miR-98-5p, hsa-miR-99a-5p, hsa-miR-99b-5p

microRNA set: p53 signaling pathway
